# PMC3553066-2043-9113-2-22-S6.xlsx-DE-Tomlins2007-up-Gene Symbol

Organism: Homo sapiens
Source: Enrichr library Rummagene signatures
Set type: gene sets mined from supplementary tables of open-access papers
Resource: https://rummagene.com/

Labelled up (158):
RYR2, STX3, GBA2, KIAA1549, GNAS, RNF144A, ATRN, UBE2R2, CDK13, UBE2E3, EXT1, ARID1A, MCM4, RPL36AL, MEN1, RANBP10, ZNRF2, SAC3D1, AMACR, FRY, SMC4, UVSSA, KDM6A, OTULINL, XPO6,
SLC25A5, CHD4, ASPN, RCC2, FABP5P3, ZHX3, SOX4, PDE4DIP, RAB11A, ZMYND8, BRD3, ZNF146, FZD8, THY1, CCDC88A, E2F5, LONRF2, TGFBRAP1, CCDC50, SLC2A14, PAICS, EMB, TMSB4X, LBR, RPL36A,
ZEB1, TSPAN13, POM121C, ASXL2, RAMACL, POM121B, GOLGA3, CBX3, DDX24, CTNNAL1, ARL6IP1, EIF2S3B, RAD23B, RALGAPA2, DNAAF2, ATPAF1, SESN3, RAMAC, UQCRB, ZNF670, FABP5, ZNF236, CAPN8, LCLAT1, FH,
EPHB4, MPDZ, R3HDM1, CNOT9, PHYKPL, SLC2A3, POM121, RACK1, GCLM, STMN1, FNIP2, OCRL, POLR1F, WASF3, PDHX, RAB17, SKIC3, KCTD20, POFUT4, CADPS, UACA, HIGD1A, NUP210, AGO2, SLBP,
KIAA1958, COX6C, RPS16, GSAP, HNRNPAB, TERF1, PCNT, ODF2, RANBP2, CSTB, MAL2, GALNT1, F5, BHLHE41, KIF3A, ASAP2, MPV17, EGFR, EIF4EBP2, ZNF606, VRK1, LOXL2, CARMIL1, TGM2, OLR1,
ATP2B1, ABL1, RBM41, DICER1, NOC2L, MYO6, CCS, NDUFAF6, PSMC2, CBR4, ARHGEF26, UAP1, EIF2S3, ZNF664, DOK1, UCK2, E2F3, TLE1, SACK1H, SETD5, BCLAF3, ANKRD28, PUM3, MANEAL, ATP6V1C1,
MYLIP, ZNF598, KRT25, CELF1, SLC35D2, CKS2, ARPC3, TANC2

Study: PMC3553066
